# Polyposis, Gastric

Organism: Homo sapiens
Source: DisGeNET, all sources
Class: Disease or Syndrome

Score 0.1 to 0.3 (6):
- SMAD4 (SMAD family member 4)
- BMPR1A (bone morphogenetic protein receptor type 1A)
- APC (APC regulator of Wnt signaling pathway)
- ENG (endoglin)
- MSH3 (mutS homolog 3)
- TREX1 (three prime repair exonuclease 1)

Score below 0.1, mostly text-mined (6):
- ELK3 (ETS transcription factor ELK3)
- EPHB1 (EPH receptor B1)
- GNAS (GNAS complex locus)
- HPGD (15-hydroxyprostaglandin dehydrogenase)
- SLC6A2 (solute carrier family 6 member 2)
- SOD1 (superoxide dismutase 1)

UMLS: C0236048
